# GOBP_MEMBRANE_DISASSEMBLY

Organism: Mus musculus
Source: MSigDB 2026.2.Mm, GO biological process

membrane disassembly

Members (12):
Atr, Pafah1b1, Plaat3, Dctn1, Cdk1, Padi4, Chek1, Plk1, Wee1, Ndel1, Akap8l, Cdc25a

Exact source: GO:0030397
